Gene list: MP:0002444 abnormal T cell physiology
Species: Mus musculus
Database: Enrichr library MGI Mammalian Phenotype 2017
Set type: genes associated with a phenotype

Genes (104):
Arhgef6, Atm, Bad, Bcat1, Bcl2, Bcl2l1, Birc3, Cbl, CCL13, Ccr6, Ccr7, Cd247, Cd27, Cd3g, Cd5, Cd70, Cd80, Cdkn2c, Ciita, CMAHP, Coro1a, Ctsc, Ctss, Cxcl10, Cxcr2,
Dbnl, Dgkz, Dmtf1, Efs, Fasl, Fas, Foxo3, Fyb1, Gimap4, Gnai2, Gnai3, Grk6, HLA-DQB1, Ica1, Icam1, Il15ra, Il16, Il21r, Il2ra, Il6, Inpp5d, Irf7, Itga4, Itga6, Itgb2,
Itpkb, Jak3, Kcnn4, Lat, Lbr, Lcp2, Mcph1, Mgat5, Mir155, Mtor, Myd88, Ndfip1, Ndrg1, Nedd9, Nfatc1, Nfatc2, Npc2, Nrp1, Nsmaf, Ntan1, Id3, Panx1, Pik3cg, Plec, Prkcq,
Pstpip1, Ptpn22, Ptpn6, Ptprc, Rasgrp1, Rel, Rorc, Sele, Selp, Sema3a, Sgpl1, Lat2, Smad3, Socs1, Spns2, Stk10, Stk4, Tax1bp1, Tcf4, Tcra, Tgm2, Tnf, Tnfrsf14, Tnfrsf9, TP53BP2,
Traf3, Trip10, Vav1, Zap70
